Organism: Caenorhabditis elegans
Source: WormBase anatomy annotations

Genes expressed here (2):
- lin-42 (PAS domain-containing protein;Period protein homolog lin-42): WBPaper00003729
- lon-3 (Cuticle collagen lon-3): WBPaper00005272

Structure: H1R.aa
Postembryonic seam hypodermal cells, make alae; of pedigree H1R.aa.
Identifier: WBbt:0004773
Parent terms: is a se seam cell
